Organism: Homo sapiens
Source: miEAA, miRTarBase mature

microRNAs (49):
- hsa-miR-130b-5p
- hsa-miR-6865-3p
- hsa-miR-150-5p
- hsa-miR-1304-3p
- hsa-miR-6512-3p
- hsa-miR-629-3p
- hsa-miR-5698
- hsa-miR-4638-5p
- hsa-miR-5693
- hsa-miR-6741-3p
- hsa-miR-122-5p
- hsa-miR-3614-3p
- hsa-miR-6796-3p
- hsa-miR-4713-5p
- hsa-miR-17-5p
- hsa-miR-1307-3p
- hsa-miR-6840-3p
- hsa-miR-6881-3p
- hsa-miR-766-3p
- hsa-miR-4430
- hsa-miR-615-3p
- hsa-miR-4284
- hsa-miR-519d-3p
- hsa-miR-532-3p
- hsa-miR-3160-5p
- hsa-miR-6849-3p
- hsa-miR-2276-3p
- hsa-miR-6764-5p
- hsa-miR-3652
- hsa-miR-1915-3p
- hsa-miR-2116-3p
- hsa-miR-106b-5p
- hsa-miR-143-5p
- hsa-miR-3135b
- hsa-miR-20a-5p
- hsa-miR-4695-3p
- hsa-miR-153-5p
- hsa-miR-515-5p
- hsa-miR-6720-5p
- hsa-miR-504-3p
- hsa-miR-877-3p
- hsa-miR-4726-3p
- hsa-miR-4661-3p
- hsa-miR-6890-3p
- hsa-miR-3194-3p
- hsa-miR-6499-3p
- hsa-miR-93-5p
- hsa-miR-519e-5p
- hsa-miR-20b-5p

microRNA set: BTN3A2
